Natural killer cell, Bone marrow, B-Acute Lymphoblastic Leukemia
Homo sapiens, CellMarker 2.0

Cell Ontology: CL:0000623
Papers: Extensive Remodeling of the Immune Microenvironment in B-cell Acute Lymphoblastic Leukemia. Cancer cell 2020 (PMID 32470390)
Tissue: Bone marrow
Condition: B-Acute Lymphoblastic Leukemia

Marker genes (22):
- CASP5 (caspase 5): experiment (PMID 32470390)
- CCL3 (C-C motif chemokine ligand 3): experiment (PMID 32470390)
- CLIC3 (CLIC family member 3): experiment (PMID 32470390)
- FGFBP2 (fibroblast growth factor binding protein 2): experiment (PMID 32470390)
- GNLY (granulysin): experiment (PMID 32470390)
- GSG1 (germ cell associated 1): experiment (PMID 32470390)
- GZMB (granzyme B): experiment (PMID 32470390)
- IL18RAP (interleukin 18 receptor accessory protein): experiment (PMID 32470390)
- KLRB1 (killer cell lectin like receptor B1): experiment (PMID 32470390)
- KLRC1 (killer cell lectin like receptor C1): experiment (PMID 32470390)
- KLRD1 (killer cell lectin like receptor D1): experiment (PMID 32470390)
- KLRF1 (killer cell lectin like receptor F1): experiment (PMID 32470390)
- L1TD1 (LINE1 type transposase domain containing 1): experiment (PMID 32470390)
- NCAM1 (neural cell adhesion molecule 1): experiment (PMID 32470390)
- NCR1 (natural cytotoxicity triggering receptor 1): experiment (PMID 32470390)
- NMUR1 (neuromedin U receptor 1): experiment (PMID 32470390)
- PRF1 (perforin 1): experiment (PMID 32470390)
- PTGDR (prostaglandin D2 receptor): experiment (PMID 32470390)
- SPON2 (spondin 2): experiment (PMID 32470390)
- TBX21 (T-box transcription factor 21): experiment (PMID 32470390)
- TP53TG5 (TP53 target 5): experiment (PMID 32470390)
- XCL1 (X-C motif chemokine ligand 1): experiment (PMID 32470390)
